Organism: Mus musculus
Source: Mouse Genome Informatics, Mammalian Phenotype annotations of single-gene genotypes

Genes whose perturbation gives this phenotype (15):
- Cdk6 (cyclin dependent kinase 6): Cdk6<tm1Bbd>/Cdk6<tm1Bbd> PMID:15315761
- Fli1 (Fli1 proto-oncogene, ETS transcription factor): Fli1<tm1Dkw>/Fli1<tm1Dkw> PMID:11503960
- Foxp3 (forkhead box P3): Foxp3<sf>/Y PMID:2320565; Foxp3<sf>/Y PMID:19661482
- Fubp1 (far upstream element (FUSE) binding protein 1): Fubp1<tm1.1Dlev>/Fubp1<tm1.1Dlev> PMID:26774856
- Fut7 (fucosyltransferase 7): Fut7<tm1Jbl>/Fut7<tm1Jbl> PMID:8752218
- Ifng (interferon gamma): Ifng<tm1.1Hayg>/Ifng<tm1.1Hayg> PMID:25342713
- Il6st (interleukin 6 signal transducer): Il6st<tm1Ard>/Il6st<tm1Ard> PMID:12423677
- Jak1 (Janus kinase 1): Jak1<M1Mhda>/Jak1<+> PMID:23791841
- Ly6a (lymphocyte antigen 6 family member A): Ly6a<tm1Pmf>/Ly6a<tm1Pmf> PMID:12393491
- Mpl (Mpl proto-oncogene, thrombopoietin receptor): Mpl<hlb219>/Mpl<hlb219> PMID:19059699
- Osmr (oncostatin M receptor): Osmr<tm1Mtan>/Osmr<tm1Mtan> PMID:12855584
- Rgs18 (regulator of G-protein signaling 18): Rgs18<tm1.1Ics>/Rgs18<tm1.1Ics> PMID:25405900
- Thpo (thrombopoietin): Thpo<tm1Mwm>/Thpo<tm1Mwm> PMID:8627177
- Ttc7 (tetratricopeptide repeat domain 7): Ttc7<hea>/Ttc7<hea> PMID:6678340
- Zfpm1 (zinc finger protein, multitype 1): Zfpm1<tm1.1Esv>/Zfpm1<tm1.1Esv> PMID:20010697

Further genes annotated to more specific terms (4):
Cbfb, Ikbkg, Med1, Meis1

Phenotype: decreased megakaryocyte cell number
reduced number of the giant 50 to 100 micron diameter cells with greatly lobulated nuclei found in the bone marrow; mature blood platelets are released from their cytoplasm
Identifier: MP:0008255
Synonyms: decreased megacaryocyte cell number; decreased megalocaryocyte cell number; decreased megalokaryocyte cell number; decreased number of megakaryocytes; reduced megakaryocyte cell number; reduced number of megakaryocytes
Parent terms: is a abnormal megakaryocyte morphology
Child terms with annotated genes: absent megakaryocytes (5)
